Gene set: GOBP_REGULATION_OF_BINDING
Species: Mus musculus
Database: MSigDB 2026.2.Mm, GO biological process
Description: regulation of binding
Exact source: GO:0051098

Members (39):
Agrn, Ddx11, Dph3, Efhb, Egf, Eif2b1, Eif2b4, Eif2s1, Foxc1, Gata3, Gpsm1, Gtf2f1, Hes1, Hipk1, Hipk2, Hipk3, Hmga2, Id2, Ilrun, Itgb1bp1, Nvl, Pou4f1, Pou4f2, Psme3ip1, Ptprf,
Rapgef2, Ripor1, Ripor2, Sirt2, Smo, Sox11, Sympk, Tgfb2, Trim21, Txn1, Usp9x, Wapl, Zbtb7a, Zfp90
